SENP3
Homo sapiens, Harmonizome dataset Pathway Commons Protein-Protein Interactions

SUMO1/sentrin/SMT3 specific peptidase 3. The reversible posttranslational modification of proteins by the addition of small ubiquitin-like SUMO proteins (see SUMO1; MIM 601912) is required for numerous biologic processes. SUMO-specific proteases, such as SENP3, are responsible for the initial processing of SUMO precursors to generate a C-terminal diglycine motif required for the conjugation reaction. They also have isopeptidase activity for the removal of SUMO from high molecular mass SUMO conjugates (Di Bacco et al., 2006 [PubMed 16738315]).[supplied by OMIM, Jun 2009] (NCBI Entrez Gene Database, 26168)

Link: http://www.ncbi.nlm.nih.gov/gene/26168
Set type: interacting protein
Association: protein-protein associations from low-throughput or high-throughput protein-protein interaction data
Measurement: association by data aggregation

Genes (772):
ABCE1, ABCF1, ABCF3, ACLY, ACSL5, ACSM2B, ACTA1, ACTB, ACTG1, ACTL6A, ACTR1A, ACTR1B, ACTR2, ADNP, AFG2A, AFG3L2, AHNAK, AIFM1, AKAP8, ALDH8A1, ANAPC1, ANAPC2, ANAPC7, ANLN, ANXA11,
ANXA7, AP1B1, AP1G2, AP2M1, AP3B1, ARCN1, ARFIP1, ARGLU1, ARHGEF1, ARHGEF2, ARID1A, ASH2L, ATF7IP, ATP2A2, ATP5F1A, ATP5PO, AURKB, BACC1, BAIAP2L1, BAZ1A, BCAS2, BCLAF1, BID, BOP1, BRD2,
BRD4, BRD7, BRD8, BTAF1, BUB1, BUB1B, BUB3, BZW1, CALML5, CAMK2G, CAPG, CAPZA1, CARD10, CCNB1, CCT2, CCT3, CCT4, CCT5, CCT6A, CCT7, CCT8, CDC16, CDC20, CDC23, CDC27,
CDC5L, CDC73, CDK2, CDK4, CDK6, CDK9, CDKN2A, CDKN2AIP, CGN, CHCHD4, CHD1L, CHD8, CHEK1, CHERP, CKAP5, CLASP1, CLINT1, CNOT1, CNOT10, CNOT12, CNOT3, CNP, CNTRL, COIL, COPA,
COPB1, COPB2, COPE, COPG1, COPG2, COPS5, COQ8A, COX6C, CPSF2, CPSF3, CPSF7, CPT1A, CSE1L, CSTF3, CTNNA1, CTNND1, CUL1, CWC15, CYFIP1, CYFIP2, DBN1, DCTN2, DDB1, DDX17, DDX19A,
DDX19B, DDX39A, DDX39B, DDX3X, DDX41, DDX42, DDX47, DDX5, DDX50, DDX6, DEPDC7, DHX15, DHX16, DIAPH1, DIDO1, DIS3, DMAP1, DNAJA1, DNM1L, DNM2, DOCK5, DOCK8, DOK6, DPM3, DRG1,
DSP, DTYMK, DYNC1H1, DYNC1LI1, DYNC1LI2, E2F6, ECT2, EDC4, EEF1A1, EEF1G, EEF2, EFTUD2, EHD1, EHD4, EHMT1, EIF2A, EIF2B4, EIF2D, EIF2S3, EIF3B, EIF3G, EIF3I, EIF3L, EIF4A1, EIF4A2,
EIF4A3, EIF4G2, EIF5B, ELAVL1, ELF2, ELP1, ENAH, EP300, EPB41L3, EPPK1, EPS15L1, EPS8L2, ERAL1, ERCC1, ERCC6L, ESR1, ESR2, ETF1, ETV6, EWSR1, EXOC2, EXOC4, EXOC5, EXOC7, EXOSC10,
EXOSC4, FAF1, FANCD2, FANCI, FARSA, FASN, FEN1, FERMT1, FHOD1, FMR1, FTSJ3, FUS, FXR2, GAPDH, GATAD2A, GCC2, GCN1, GEMIN4, GEMIN6, GMPS, GNAS, GNB3, GNL3, GOLGB1, GPS2,
GSDME, GSN, GTF2I, GTF3C2, GTF3C3, GTF3C4, GTF3C5, GTPBP1, GULP1, H2AC19, H2BC12L, H2BC3, H4C6, HACD3, HAUS7, HBS1L, HCFC1, HDAC1, HDAC2, HDLBP, HECW2, HELLS, HIC1, HIC2, HIF1A,
HIP1R, HIRA, HK1, HLTF, HNRNPA2B1, HNRNPC, HNRNPCL1, HNRNPF, HNRNPH1, HNRNPH2, HNRNPH3, HNRNPK, HNRNPM, HNRNPR, HNRNPU, HSP90AA1, HSP90AB1, HSP90B1, HSPA12A, HSPA1B, HSPA5, HSPA6, HSPA8, HSPB1, HSPD1,
HUWE1, IGHA1, IGKC, ILF2, ILF3, INO80C, INTS1, INTS3, INTS6, INTS8, IPO5, IPO7, IPO9, IQGAP1, IQGAP3, ITPK1, KANK2, KANSL1, KAT8, KDM1A, KHDRBS1, KHSRP, KIF11, KIF21A, KIF2A,
KIF2C, KIF4A, KMT2A, KMT2D, KNL1, KPNA2, KPNB1, LACTB, LAMB1, LAS1L, LBR, LDHA, LDHAL6A, LDHB, LENG9, LIMA1, LIMS1, LMNA, LMO7, LRRC1, LRRC40, LRRC47, LRRC59, LRRK2, LRWD1,
MACF1, MAD1L1, MAGED2, MAGEE2, MAP2K4, MAP2K7, MAP7, MARK2, MATR3, MCM3, MCRS1, MDM2, MDN1, MED1, MED12, MED12L, MED16, MED17, MED4, MEF2D, MELK, MEN1, MGA, MIDEAS, MKI67,
MLLT1, MMS19, MOGS, MOV10, MPP2, MRE11, MRPS15, MRPS22, MSH2, MSH5, MSH6, MTA2, MTA3, MTHFD2, MTREX, MVP, MYBBP1A, MYH13, MYH14, MYH4, MYH7, MYH7B, MYH9, MYL1, MYL6,
MYLK2, MYO15B, MYO1B, MYO1C, MYO1D, NACC1, NAT1, NAT10, NBN, NCAPD2, NCAPH, NCLN, NCOA3, NCOR1, NDC80, NDUFB4, NEBL, NEFH, NELFB, NF1, NFKB2, NIBAN2, NIPBL, NKRF, NOLC1,
NOMO2, NONO, NOP56, NPM1, NR1H2, NRF1, NRG1, NRIP1, NSF, NSUN5, NTPCR, NUCLEOLIN, NUDC, NUDT21, NUF2, NUP107, NUP133, NUP155, NUP160, NUP93, ORC2, ORC3, OXSR1, PAK4, PARP1,
PARVA, PARVB, PCBP1, PCBP2, PCNA, PCNT, PDLIM7, PELO, PELP1, PFKM, PFKP, PGM3, PHB1, PHF20, PHGDH, PICALM, PIP, PKM, PKN2, PKP3, PLEC, PLK1, PLRG1, PNN, POLD1,
POLR1C, POLR1E, POLR3D, POLR3E, POM121, PPFIA1, PPM1D, PPP1CA, PPP2R1A, PPRC1, PRCC, PRKDC, PRP4K, PRPF19, PRPF3, PRPF31, PRPF6, PRPF8, PSMC1, PSMC2, PSMC3, PSMC4, PSMC5, PSMC6, PSMD1,
PSMD11, PSMD12, PSMD13, PSMD2, PSMD3, PSMD5, PSMD6, PSTPIP2, PTBP1, PTBP2, PTBP3, PTCD3, PTGS2, PTPN23, PUM1, PURA, PURB, PWP1, PYCR1, PYGB, RACGAP1, RACK1, RAD18, RAD50, RALY,
RANBP2, RANGAP1, RAVER1, RBBP4, RBBP5, RBBP7, RBM10, RBM14, RBM17, RBM28, RBM39, RBM4, RBM45, RBM7, RBMX, RCOR1, RFC1, RFC2, RFC3, RFC4, RFC5, RFX1, RFX5, RIF1, RIMS2,
RNF130, RNF17, RNF2, RNF32-DT, RO60, ROCK2, RPL10A, RPL11, RPL12, RPL13, RPL14, RPL17, RPL18A, RPL19, RPL22, RPL23, RPL23A, RPL24, RPL29, RPL3, RPL31, RPL36AL, RPL7, RPL7A, RPLP0,
RPS11, RPS13, RPS14, RPS15A, RPS16, RPS17, RPS18, RPS19, RPS2, RPS20, RPS23, RPS25, RPS26, RPS27, RPS27L, RPS3, RPS3A, RPS4X, RPS4Y1, RPS5, RPS6KA4, RPS6KB2, RPS7, RPS8, RPS9,
RRP1, RRP12, RRP1B, RTCB, RUVBL1, RUVBL2, RXRB, SAMHD1, SART1, SCAF8, SCRIB, SCYL2, SEC23A, SEC24C, SEH1L, SEMG2, SEPTIN9, SETX, SF3A1, SF3A2, SF3A3, SF3B1, SF3B2, SF3B3, SFI1,
SFPQ, SFXN1, SHC1, SHROOM3, SIN3A, SLC25A1, SLC25A11, SLC25A22, SLC25A4, SLC25A5, SLC25A6, SLFN5, SMAP1, SMARCA5, SMARCAD1, SMARCB1, SMARCC1, SMARCC2, SMARCD1, SMARCE1, SMC1A, SMC2, SMC3, SMC4, SMCHD1,
SMN2, SNAPC4, SNRNP200, SNRNP40, SNRNP70, SNRPA, SNRPA1, SNRPD1, SNRPD3, SNRPE, SNW1, SNX12, SNX2, SOX2, SPEN, SPOUT1, SPTAN1, SPTBN1, SPTBN2, SPTLC1, SREK1, SRP54, SRP68, SRP72, SRRM1,
SRRM2, SRSF1, SRSF4, SRSF7, SSR4, SSUH2, STAB1, STAG2, STAT3, STAU1, STK24, STK31, STUB1, SUGT1, SUMO1, SUMO2, SUMO3, SUPT16H, SURF6, SYMPK, TAF1, TAF15, TAF4, TAF5L, TAF6,
TAF7, TAF9, TANC2, TARDBP, TBL1XR1, TCP1, TEX10, THAP1, THOC1, THRAP3, TIAL1, TLN1, TLN2, TMOD3, TMPO, TNFAIP2, TNPO1, TOR1AIP1, TP53, TPR, TPX2, TRAP1, TRIM21, TRIM28, TRIM54,
TRIM63, TRIP13, TRMT1L, TRRAP, TRUB1, TSG101, TTC21B, TUBA1A, TUBA1C, TUBA4A, TUBB, TUBB4B, TUBG1, TUBGCP2, TUBGCP3, TUBGCP4, TUFM, TWF1, U2AF1, U2AF2, U2SURP, UBA5, UBA52, UBC, UBE2M,
UBE2N, UBE2S, UBE3C, UBL4A, UBN1, UBR3, UCHL5, UMPS, UNC45A, UPF1, UPF2, USO1, USP10, USP15, USP21, USP24, USP39, VIM, VMAC, VPS33A, VPS33B, VPS36, VPS41, VPS4A, VPS51,
WASF1, WASF2, WDR18, WDR33, WDR5, WNK4, WRNIP1, XPO5, XRN2, YEATS4, YLPM1, YME1L1, YWHAE, ZBTB7C, ZC3H18, ZC3HAV1, ZC3HC1, ZFP91, ZFR, ZNF512B, ZNF638, ZSWIM9
